inositol-1,3,4,5,6-pentakisphosphate 3-phosphatase activity
Mus musculus, Gene Ontology annotations

Catalysis of the reaction: 1D-myo-inositol 1,3,4,5,6-pentakisphosphate + H2O = 1D-myo-inositol 1,4,5,6-tetrakisphosphate + phosphate.

Identifier: GO:0030351
Parent terms: is a inositol pentakisphosphate phosphatase activity
Aspect: molecular function
Evidence codes: IBA biological aspect of ancestor; IEA electronic annotation; ISO sequence orthology; ISS sequence or structural similarity

Genes annotated directly (2):
- Minpp1 (multiple inositol polyphosphate histidine phosphatase 1): enables, ISS; IBA; ISO; IEA
- Pten (phosphatase and tensin homolog): enables, ISS; IEA; ISO
